somatic gonad morphology variant WBPhenotype:0000977
Caenorhabditis elegans, WormEnrichr library Phenotypes WormBase 2018

Set type: genes associated with a phenotype

Genes (16):
- acr-2 (Acetylcholine receptor subunit beta-type acr-2)
- dgn-1 (Dystroglycan 1)
- dpl-1 (Transcription factor dpl-1)
- ego-3
- hda-1 (Histone deacetylase 1)
- ina-1 (Integrin alpha ina-1)
- K12C11.1 (Peptidase M24 domain-containing protein;Xaa-Pro dipeptidase)
- lin-9 (Protein lin-9)
- mog-4 (putative pre-mRNA-splicing factor ATP-dependent RNA helicase mog-4)
- pat-3 (Integrin beta pat-3)
- rsp-2 (putative splicing factor, arginine/serine-rich 2)
- rsp-6 (putative splicing factor, arginine/serine-rich 6)
- sax-2 (MOR2-PAG1_N domain-containing protein;Protein furry C-terminal domain-containing protein)
- smo-1 (Small ubiquitin-related modifier)
- ten-1 (EGF-like domain-containing protein;Teneurin-1;Tox-GHH domain-containing protein)
- uba-1 (E1 ubiquitin-activating enzyme)
